urogenital system
Homo sapiens, Harmonizome dataset TISSUES Experimental Tissue Protein Expression Evidence Scores

The urinary system and genital system considered together. (BRENDA Tissue and Enzyme Source Ontology, BTO_0003091)

Set type: tissue
Association: protein-tissue associations by integrating evidence from experimental studies
Measurement: association by data aggregation

Genes (1644):
CIBAR1, DDI1, EEF1A1, LRP2, NRIP1, HSPG2, SPTBN4, SPTBN2, TXNL4A, NKTR, GPI, MACF1, NHERF4, DYNC1H1, NCF1, NFE2L1, AHNAK, CFD, ABCE1, VMP1, ERGIC1, CALM2, CALM3, CALM1, DMRTB1,
MSMB, MYDGF, CHMP5, HOXA10, LPCAT3, TAGLN, ALPP, SEC61A1, NPC2, DAG1, KDM1A, BTG1, GGA1, PSMB1, SELENOF, DENND2B, STS, HOXB13, RPL12, IFT88, MTCH2, MTCH1, DRC7, SMPD4, ENO1,
MCL1, ODC1, FBXO15, PLA2G6, GHITM, CSHL1, MAP1B, MAP1S, RPL18A, EPB41L2, WNT2, PCNA, PCNP, ILF3, ILF2, PPT1, ADAM12, G3BP1, DYNC1I2, LAMB2, ADSS2, SAMD4A, SAMD4B, JPT2, CDC42EP4,
ABI1, NUCKS1, XRCC5, XRCC6, ELAC2, BHMT, FTL, LHPP, SERPINB2, SERPINB6, KLHDC2, KLHDC3, HLA-B, MMS19, ZNF410, ACTN1, ACTN4, EZR, RAB6A, GDI2, GDI1, SERF2, PDXK, IQCN, KLHL10,
AZIN1, LGMN, ADIPOR1, KCTD19, TUBA1C, TUBA1B, TUBA1A, POMT1, NPLOC4, EDC3, EXOSC10, MOB4, CALR, CALU, DHX29, NUP62, NFYC, DCN, DCC, PPP6C, INTS11, RFPL4A, CALCOCO2, CD24, PSG9,
PSG6, PSG4, PSG5, PSG2, PSG3, ISYNA1, SMARCC1, SLC38A2, YBX1, YBX3, YBX2, NCOA4, IDI1, UBA52, HNRNPA3, HNRNPA1, HSPD1, TPI1, CTSA, CTSB, UBA1, GLUL, GNS, NT5C1B, IP6K2,
ACOT13, RPGRIP1, NACA, USP10, USP11, UBAC2, SUPT5H, FXR1, RHBDD2, CHCHD2, RPL7A, NUDC, STRAP, SIGLEC14, KIFC3, CNBP, YWHAQ, YWHAB, YWHAE, DOCK9, ACSBG2, RPSA2, PPIF, PPIA, NAA50,
AMN, RRM2, RRM1, SRSF11, SRSF10, DCTN2, DCTN1, DCTN4, RPS4Y1, ITGB1, RAN, HNRNPR, HNRNPL, SNRNP200, PRR30, IFNB1, YY1AP1, HLA-DQA1, XBP1, C2orf42, RELA, KLK2, KLK3, FDFT1, TEX10,
GLO1, CARHSP1, TTC12, TP53I11, COL1A2, WAPL, WBP2, WBP1, COL6A2, MORF4, PCM1, DDX24, BAP1, SHARPIN, ZCCHC17, CHKB, MAPK1IP1L, DST, CAPZA1, TRPC4AP, RPL37A, AP2B1, KISS1, SH3GLB2, CHERP,
FOS, KRT6A, AEBP1, LTA4H, MROH7, SOD1, VWA1, ISLR, NUP155, SERPINA3, SERPINA4, SERPINA5, MUC15, COX6C, BUB1, BUB3, NUPR1, NASP, CLDND1, RIC8A, PHF8, PHF7, RPS26, RPS27, RPS24,
RPS25, RPS23, RPS20, RPS21, RPS28, RPS29, CHMP1A, PREB, TMBIM6, TMBIM1, GLG1, ODF2, KIAA2013, TMSB4X, CDKN3, WDR6, WDR1, IRGC, HSD17B2, PEBP1, CBX3, ERCC3, PFKP, PFKM, PFKL,
SSR1, SSR2, SSR3, HM13, PGK2, PGK1, OXA1L, CHURC1, CKAP2, CKAP5, PCMT1, OS9, DNAAF8, TMED4, TMED2, HNRNPU, HNRNPK, FASN, HNRNPC, HNRNPF, SPATA6, SPATA4, GTF3C5, CD99L2, GART,
GARS1, EWSR1, SERINC1, SERINC3, PINK1, OTUB1, DCAF6, DCAF5, OAZ2, OAZ3, OAZ1, EEF1G, EEF1D, RPL8, RPL9, RPL6, RPL4, RPL5, RPL3, SCD, TMEM69, ITM2C, RPL7, PRM1, PRM2,
PDXDC1, MIEF1, IGHG1, WDR46, WDR48, C5orf24, MKRN1, MKRN2, PBK, ITM2B, PCYT2, PHGDH, PTGES3, MTREX, DNAJC19, NUP214, TPGS2, NUP210, KIAA0319L, ECH1, RNFT1, DGCR2, MTFR1, HSPA1A, LAPTM4A,
LAPTM4B, ESYT1, GPBP1, RB1, MAT2A, KNL1, RACK1, FHL1, FTH1, BSCL2, UBQLN1, HSD17B12, FLNA, PRKCSH, PSMD8, PSMD1, PSMD3, PSMD2, COPS7B, DKK3, YEATS2, TUBB, HDAC6, PI4KAP2, HDHD5,
CTNNA1, MAN1A2, RSL1D1, PTTG1IP, UBE2L3, PLAT, ZC3H14, DHX9, NUP98, GRINA, NUP93, B2M, PSAP, LRPAP1, CNTF, SYPL1, RFX4, APP, RFX2, IGFBP1, IGFBP7, IGFBP5, APLNR, TXNIP, CLIC4,
CLIC1, AP2A2, BRDT, BRD8, BRD2, SUPT20H, ANKLE2, SRRM2, ARHGAP28, MFGE8, OGDH, SEMG1, SEMG2, DAZL, H3-3B, H3-3A, CSNK1A1, RAP1B, LDLR, MYF5, MYF6, MYOD1, TFG, LRRC41, ATP6V0A1,
ATP5F1A, MATN2, LMNA, FOXH1, KRT8, SPTBN1, TFAP2A, REC8, PHC2, H2AZ1, H2AJ, POLDIP3, YTHDF2, GLB1, UBE2D3, SAP130, APOE, APOB, VCF1, PREPL, MBOAT2, MBOAT7, CDCA7L, MORC2, LGALS3BP,
NEK4, AURKC, ACADVL, SKAP2, MRPS27, ZHX3, FBXL5, DES, ESAM, ACE, ATP5F1B, CLPB, NHERF1, KRT19, KRT18, NBPF1, TM9SF4, TM9SF2, ARIH2, CMTM2, CMTM3, GNG2, FUS, IGHV1-69, HSF1,
KPNA6, KPNA2, CYP19A1, PPP2R1B, ZMYND12, ZMYND10, HSPB8, PBXIP1, BOLL, PEDS1, TAF7, HMOX1, HDLBP, KARS1, PRNP, TMEM59, ACLY, LSS, EIF4E2, ACTR1A, CREM, AIDA, TMSB10, QSOX1, TRIM28,
GNPAT, BAG6, BAG5, ATXN10, TMPO, NAP1L1, NAP1L4, CANX, ABHD2, USO1, PTPA, CSF3R, PTGDS, ARPC4, ANKRD36, PRAME, BCKDK, EXOSC3, SKP1, SUN1, USP22, MAEA, MAEL, AHCY, TIMP2,
DDX4, DDX5, DDX1, HLA-C, IPO4, IPO5, FADS1, FADS2, PLOD1, RAD21, CEP70, TSN, SMG9, SF1, DDX39A, ACTB, STARD10, NOP56, MMP2, USP34, SHMT2, UBAP2L, SUPT7L, JUN, WARS1,
CTNND1, PIN1, NPAS2, MAN2B1, FSTL1, DPY19L2P2, UBB, UBC, NBR1, CASC3, TMX4, DAZAP2, TNFRSF10B, NUP88, OGA, PKM, LAMP2, ASAH1, NONO, PARP1, EIF3C, EIF3D, BNIP3L, PTBP1, TICAM2,
CGA, CGB3, ARL6IP5, ARL6IP1, MYCBPAP, SEC31A, ANKRD7, LONP1, SQLE, NDUFAF3, PRKAR1A, TKT, MSLN, NDFIP1, LY6G5B, BTF3, AGBL5, PSMA2, AKAP8L, PSMA4, AGPAT5, EIF3CL, UBR4, CCNY, CCNI,
NCKAP1, UAP1, PIAS4, SDHA, SDHD, PSG11, SMG7, CAPZB, HMGB1, GEMIN4, TGM2, TGM4, EIF3I, EIF3L, EIF3M, EIF3B, EIF3E, EIF3F, DNAJB1, DNAJB6, SAE1, PPP1R3E, RBM8A, TMSB15A, ANXA2,
ANXA6, MEST, M6PR, PMS2, NXF1, NXF3, PGM1, RPL35A, VPS35, PXN, TARDBP, RIOK3, PFN1, HYOU1, GATC, CALD1, SYMPK, ACSM2B, PPP6R2, NPEPPS, RAB7A, HNRNPH1, HNRNPUL1, PAIP2, DCAF12,
UROD, KLHL21, EI24, PRCC, SPIN1, LPP, GLE1, JAM3, GALNT2, COPB1, COPB2, GLB1L, SNX17, SMTN, TMEM87A, NEFL, SPINT2, MMADHC, EEF1B2, LCA5L, PLS3, HACL1, XPO1, SESN1, SPARC,
CIRBP, TBL2, DBI, MDN1, RUSF1, PRG2, PRDX6, PRDX3, PRDX2, PRDX1, MMRN2, ZC2HC1C, DEF8, SORD, CSNK2B, ALDH1A1, ALDH1A2, GPRC5B, RHOC, RHOA, HIGD1A, POLR1B, SPDEF, EBI3, CTTN,
EIF2S3, ENG, SET, SUGP2, SUGP1, TMED10, FARSB, PITRM1, RNASE1, CCDC86, ACRBP, TOMM20, TOP2B, TOP2A, RPL37, NUMA1, RPL31, CNDP2, EMC1, BSDC1, EXOC5, CENPT, NET1, DHX30, HACD3,
PHB1, KANSL3, RBM39, RFPL3S, SPAG6, P4HB, SPAG5, STEAP2, GABARAP, HARBI1, SPON2, RNF38, INTS7, INTS6, TPP1, MYL6, MYL9, MYLK, YME1L1, GORASP2, SURF4, STK31, DNAAF3, CLEC16A, ASNS,
MAP2K2, SCAP, ATP5MC2, PSMF1, CSNK2A1, LDHC, KDM5B, IFT122, PRPS1, ATP2A2, GRN, RETREG1, RETREG2, ATP1A1, ATG4B, HMG20A, MLF1, API5, VCL, VCP, TUBG1, CLCN7, DNAJA1, RNF138, MYO1C,
ZFAND6, ZFAND5, ZFAND4, ZFAND3, CHD4, CAP1, TTC3, POLRMT, ZFP36L1, ADH5, CORO7, BCAT1, HSP90B1, PPP1R7, PPP1R2, CMTR1, B3GNT3, HLA-DRB1, DDX23, DDX20, STOML2, GNAS, PTCD3, AGFG2, SLC44A2,
C1S, TPX2, RNF4, ACTR3, CBY2, GDE1, HIPK1, NAPA, LARP1, TMEM123, EIF1, SINHCAF, ZNF692, COPZ1, RUVBL2, RPS3A, DRG1, TCP11, KIF2C, KIF2B, KIF22, TFRC, INSIG1, PLK1, MAGED1,
MAGED2, TRIM41, NRDC, DDOST, HMGN2, HMGN1, EFTUD2, CPSF3, DBF4, NISCH, MDM2, CD68, CSNK1D, G6PD, SERPINF1, VPS26A, SREBF1, PARP14, WSB1, GANAB, ZWILCH, RGPD2, RGPD1, RGPD8, RAB2A,
ACTL7A, ETNK2, SFMBT1, STRADA, SHISA5, TMEM214, TMEM219, TPM3, TPM2, TPM1, FBXW5, CCT6A, CCT6B, CANT1, KAT7, GAPDH, SLC3A2, MS4A14, FSCN3, FSCN1, VARS1, RDH11, MBTPS1, EIF4G2, EIF4G1,
TACC2, ADRM1, RPL38, RPL39, RPL34, RPL35, RPL32, RPL30, ATF4, PLPP3, PLPP1, SDF4, SAMM50, GFPT1, SLC2A14, RPL23A, BSG, GSG1, SARS1, HERPUD1, TRA2B, TSC22D1, ADAMTSL4, AMD1, IARS1,
FGFR1, COXFA4, NDUFA5, EIF5, EIF6, NT5C2, MEA1, CRIM1, C16orf82, CSE1L, MARCKSL1, UNC45A, FHL5, SLC39A1, PRMT2IP, RBM6, RBM5, RBM4, RBMX, FBLN2, FBLN1, VRK3, HSPH1, PLEKHB2, WASF1,
WASF2, YWHAZ, ADAD1, FLII, POC5, SHCBP1L, PAPPA2, WLS, CCT8, CCT2, CCT3, CCT7, CCT4, CCT5, STAG3, UBE2V2, CTNNB1, WNK1, RPL27A, PGAM1, HMGA1, MLEC, RAF1, RPL13A, LRPPRC,
TFPI2, STAU1, CDC42, HSD3B1, LARS1, RPLP2, RPLP1, RPLP0, KTN1, SLC16A1, LYVE1, HIF1A, DDR1, LRCH4, TMEM266, PEX19, FASTKD4, DCUN1D1, DCUN1D2, HBA1, HADHB, HADHA, AP1M1, TKTL1, TKTL2,
AFAP1, LUC7L2, MATR3, ATG13, MCM7, MCM6, MCM5, MCM4, MCM2, SQSTM1, CSH2, CSH1, CABS1, SLC25A44, UMOD, FDXR, ZNF816, CRISP2, RNPS1, MFF, MDH2, AKT1, G3BP2, SERPINE1, SERPINE2,
PDLIM4, CAPNS1, C11orf58, TM4SF1, SLC25A3, RTN4, KPNB1, RTN3, HUWE1, RAB18, RAB10, RAB14, TMEM248, FOXA1, PCLAF, SEC23B, SON, GAA, UGP2, NECTIN2, ATG9A, EHD1, UGT1A1, PDIA6, PDIA4,
PDIA3, CD164, TTC21A, WHRN, DDX41, EPS8L1, CROCC, PRMT5, HMGCR, PLIN3, EGFL6, NEK10, TRIM33, TRIM36, ADO, ADM, MOV10, CELF1, DDB1, FUCA1, GNL3, MTDH, H1-10, CLU, LMAN2,
ACTG1, ACTG2, SNORA29, ZNF207, IDH1, RPS15A, QARS, ATP11A, COQ10A, ROBO4, RNH1, ARFGAP2, SACK1H, NPM1, PPP3R2, SCCPDH, SERP1, PAICS, IMPDH2, JAG1, QRICH1, TERF2IP, MYO3A, RPL41, KEAP1,
CUL4B, IMMT, MAPRE1, RNF216, MED24, SEPTIN9, SEPTIN7, SEPTIN6, SEPTIN2, YARS1, SARAF, RAE1, KDELR2, ST13, NELL2, WIPI2, CSRP1, RBM12, MVP, ZC3H11A, CYB5R3, BCAR1, CD99, ABCC4, GOLGA7,
DNM2, TRAP1, ZNF281, LDHA, LDHB, CFL1, DNM1L, FOLR1, SERPINH1, RNF10, TMEM212, IPO13, UQCRC2, TUFM, PSMA6, NDRG1, SRSF5, SRSF7, SRSF1, SRSF3, SRSF2, CISD1, ZNF587, ZER1, TSSK6,
SF3B3, PIGT, SAP18, SWT1, PTOV1, AKAP1, AKAP3, CETN3, CDK5RAP3, PMPCB, ATP6V1B2, NUCLEOLIN, GUK1, NCSTN, SLC22A11, HBA2, SHC1, SMPDL3A, BCAP29, RPL36A, SPDYE3, CLTC, NKX3-1, SNRPN, DNAI1,
EEF2, IFITM2, ARFGAP3, ARFGAP1, COX7A2, RTCB, FAM170A, RAB4B, ATP6AP1, ATP6AP2, RBBP7, RBBP4, NARS1, NARF, GSPT1, TOLLIP, PPP2R5C, COX7C, CCIN, SAXO1, TMEM97, GNAI2, GNAI3, RPS13, RPS12,
RPS11, RPS10, RPS17, RPS16, RPS15, RPS14, RPS19, RPS18, SVEP1, PTPRU, MAP1LC3B, EIF4A1, EIF4A2, TLE4, C5orf58, LRWD1, MBD1, MBD3, TUBA3C, TUBA3D, RAB11A, CLDN4, MRFAP1, DHCR24, PARK7,
GUSB, TNFRSF1A, VIM, AP2M1, DAP, GAPDHS, BBS1, CSDE1, VPS35L, ARF3, ARF1, ARF4, RAB11FIP5, CD46, PAK4, PAK6, MFSD2A, CLGN, SMARCA4, SMARCA5, OLA1, CKB, CUL1, ANXA11, APMAP,
CIAPIN1, HSP90AB1, PA2G4, POLR2E, POLR2B, TMEM230, ANKHD1, WASHC1, SUMO1, TMCO1, SUMO2, RNF40, SGK1, ACP2, ACP3, MIR1244-1, VAT1, SCYL1, PRKCA, RER1, MUL1, ZNF574, RPL14, RPL15, TOMM34,
RPL17, RPL10, RPL11, RPL13, RPL18, RPL19, MORF4L2, SAT1, DTX2, OXR1, NSF, UBXN4, ADGRG1, SYVN1, AMZ2, MYH11, PPP2R1A, LEF1, PGF, PGD, IVNS1ABP, SF3A1, SF3A3, FAM223B, RANBP3,
CAPRIN1, ESR1, A2M, FAU, HNRNPA2B1, OAT, COG8, COG4, PCBP2, PCBP1, C1QL3, TRMT1, MARS1, SPARCL1, MYOG, CNOT1, MYO6, GNPDA1, SLC12A1, LEPROTL1, STK25, PIWIL2, PIWIL1, SPDYA, TCF25,
NELFCD, ATP5PB, PSME3, TAGLN2, NUP58, DHCR7, GSN, PABPC1, NFATC3, SERBP1, CABYR, RSL24D1, RBM42, PPM1G, CS, RMND5B, PPP1CB, PPP1CC, SRP9, NUCB1, PPP2CA, DDX17, DDX18, HSBP1, COPA,
GPR137, ATF7IP, PNPLA6, WBP11, NPIPB3, SLC35A4, SLC35A2, FYTTD1, TNPO1, ACE2, NCAPD2, DLK1, LTF, ARL8B, GYG1, ANKRD13A, SLC41A3, CNTN1, TXNRD1, MCM3, COASY, FBXO21, IQGAP2, CST3, ATP6V1G1,
HSD11B1L, CYCS, DDX3X, DDX3Y, SLC22A8, MRPS35, ALDH9A1, GATA3, RPS27A, VSIG4, MAGI1, UGT2B7, GPBP1L1, SPATA20, TSPAN3, TSPAN6, AP1G1, HSP90AA1, SCP2, DOK7, PDCD6IP, ACTL6A, HSPA2, HSPA5, HSPA9,
HSPA8, HNRNPDL, SRPK1, RPN1, RPN2, DMAC2, ZNF600, RPS4X, PAPOLA, CYP51A1, SLC25A6, SLC25A5, MED26, RPS7, RPS6, RPS5, RPS3, RPS2, VDAC2, RPS9, RPS8, RPSA, RPL29, RPL28, RPL24,
RPL27, RPL26, RPL21, RPL23, RPL22, ACSL3, ACSL1, TRIM37, TPP2, NEURL1, TMPRSS2, GTF2I, ASH2L, CCNL2, SLC2A5, SLC2A3, SLC2A1, SF3B2, CNIH1, MCRIP2, ADD3, ADD1, IK, GOT2, STMN1,
ELOVL5, SUMO3, ACTA2, SPCS1, PEA15, MGAT4B, BZW1, GMCL1, TPT1, VGLL3, VGLL1, PIP5K1A, APLP2, GK2, CAPN2, TBC1D3P2, HBG2, POMGNT1, TKFC, DPY19L2, FKBP8, MAN2C1, SNU13, GPX4, ROPN1B,
ROPN1L, YIPF2, LRRC75A, YPEL5, EIF4E, EIF4B, SND1, RPL10A, USP1, USP2, USP7, BGN, GBP1, APH1B, STAT1, PLG, ALDOA, FAAH, KRABD1, SNHG32, SELENOT, ATRN, GNGT1, ITGA3, ITGA5,
ITGA6, ITGAD, CRTAP, ADPGK, CFI, AAAS, SIDT2, PRKAR2A, MAGT1, PHACTR4, PHACTR2, TIMM44, ERGIC3, DLGAP4, DLGAP5, CAMKK2, CHMP3, RPL36AL, CHMP7, JPT1, ENTPD6, LRRC27, LRRC20, CFAP210, PDK2,
LNPEP, ALPL, GOLGA8F, GOLGA8A, PTPMT1, ATP5F1C, RAB3GAP1, SGSM3, GGA3, GGA2, PSMB7, PSMB5, PSMB4, PSMB2, LMBR1L, SH3KBP1, SYCE1, PHAX, ZPBP, SLC17A5, ST7, PPP3CC, GPATCH2, NBL1, TTC29,
IFT56, ENO4, SORBS1, SORBS2, FKBP10, BCLAF1, FKBP1A, EPB41L3, EPB41L5, ACSS2, ACSS1, DKK1, PACRG, UFD1, SAFB, NGLY1, LMX1A, GBX2, ADAM15, HAGH, DCAF1, CDC37, CCNA1, PPP1R13B, LAMB3,
ATP7A, LAMB4, MGP, GAS2L1, TNNT1, CDC42EP3, ABI2, TIMP1, MEIS2, OPTN, ACACB, ZDHHC3, CYFIP1, NUP188, GLT8D1, BCL2, EXD2, ELP3, ELP2, SPATA16, SPATA18, CITED1, HLA-A, BEX3, ABLIM1,
RAB6B, SPART, SPTA1, HGSNAT, TRMT112, MPC2, SYNCRIP, ALG8, ALG1, INSL3, FECH, KLHL12, KLHL17, SLK, MEAF6, NOTCH2, RAPGEF3, GPHRB, ADIPOR2, MARK3, TPD52L2, TPD52L3, WDR11, USP9X, CATSPERE,
PLOD3, APEH, KCTD10, SLC25A37, SLC25A39, EEIG1, PCID2, STOM, SSRP1, ALDH3A2, ANAPC5, ANAPC4, PSMD11, PSMD10, PSMD13, RTF2, LOXHD1, CEP43, CHPF, CLEC1A, ZFHX4, PABIR3, DHX40, PFN2, PPA1,
SSX2IP, LRAT, DCXR, CCNI2, CYTH2, PAH, PAM, ARCN1, TLE5, HSPA4L, PDHA1, LYPD4, LYPD3, CALCOCO1, RGS5, PSG8, LSM4, MARCHF10, PLCD1
